buccal pouch
Mus musculus, Alliance of Genome Resources curated wild-type expression

Identifier: EMAPA:37452
Parent terms: is a cheek
Aspect: anatomical structure

Genes expressed here (4):
- Bmp7 (bone morphogenetic protein 7): (TS20, knock-in reporter) PMID:19563471
- Fosl2 (fos-like antigen 2): (TS24, immunohistochemistry) PMID:7700631
- Kif3b (kinesin family member 3B): (TS22, RNA in situ) PMID:11331403
- Sostdc1 (sclerostin domain containing 1): (TS20, RNA in situ) PMID:14623234
